calcium metabolism disease
Danio rerio, Alliance of Genome Resources disease annotations

Disorders in the processing of calcium in the body: its absorption, transport, storage, and utilization.

Identifier: DOID:10575
Synonyms: calcium metabolism disorder; calcium metabolism disorders
Parent terms: is a mineral metabolism disease
Child terms with annotated genes: renal hypomagnesemia 5 with ocular involvement (1); rickets (21); hypercalcemia (12); calcinosis (84); pseudohypoparathyroidism (4); Hypercalciuria (7); Hypocalcemia (9)
Evidence codes: IEA electronic annotation

Associated genes (4):
- casr (calcium sensing receptor): implicated via orthology, IEA based on CASR (Hsa) | marker via orthology, IEA based on Casr (Rno)
- vdrb (vitamin D receptor b): marker via orthology, IEA based on Vdr (Rno)
- tbx1 (T-box transcription factor 1): implicated via orthology, IEA based on TBX1 (Hsa)
- vdra (vitamin D receptor a): marker via orthology, IEA based on Vdr (Rno)

Further genes annotated to more specific terms (109):
- stx16 (syntaxin 16)
- polg2 (polymerase (DNA directed), gamma 2, accessory subunit)
- cd40lg (CD40 ligand)
- smarca4a (SWI/SNF related BAF chromatin remodeling complex subunit ATPase 4a)
- myorg (myogenesis regulating glycosidase)
- si:ch211-117c19.1 (si:ch211-117c19.1)
- clcn5b (Cl-/H+ antiporter 5b)
- adar (adenosine deaminase RNA specific)
- sod1 (superoxide dismutase 1, soluble)
- fam20ca (FAM20C golgi associated secretory pathway kinase a)
- slc34a1b (solute carrier family 34 member 1b)
- brd4 (bromodomain containing 4)
- mgp (matrix Gla protein)
- agt (angiotensinogen)
- lbr (lamin B receptor)
- oclna (occludin a)
- gpx3 (glutathione peroxidase 3)
- gsnb (gelsolin b)
- jam2b (junctional adhesion molecule 2b)
- gnas (GNAS complex locus)
- cldn19 (claudin 19)
- isg15 (ISG15 ubiquitin like modifier)
- slc29a1a (solute carrier family 29 member 1a)
- atp5f1d (ATP synthase F1 subunit delta)
- pdgfba (platelet derived growth factor subunit Ba)
- cyp24a1 (cytochrome P450 family 24 subfamily A member 1)
- spp1 (secreted phosphoprotein 1)
- phex (phosphate regulating endopeptidase homolog, X-linked)
- golgb1 (golgin B1)
- gsna (gelsolin a)
- xpr1b (xenotropic and polytropic retrovirus receptor 1b)
- phactr1 (phosphatase and actin regulator 1)
- pdgfrb (platelet-derived growth factor receptor, beta polypeptide)
- tnfrsf11b (tumor necrosis factor receptor superfamily, member 11b)
- abcc6a (ATP binding cassette subfamily C member 6a)
- clcn4 (Cl-/H+ antiporter 4)
- slc29a1b (solute carrier family 29 member 1b)
- il6 (interleukin 6 (interferon, beta 2))
- clcn3 (Cl-/H+ antiporter 3)
- mthfr (methylenetetrahydrofolate reductase (NAD(P)H))
- oclnb (occludin b)
- gpx1a (glutathione peroxidase 1a)
- ctnnb2 (catenin, beta 2)
- slc34a2b (solute carrier family 34 member 2b)
- fam111a.1 (FAM111 trypsin like peptidase A, tandem duplicate 1)
- ammecr1 (AMMECR nuclear protein 1)
- pth1b (parathyroid hormone 1b)
- rnaseh2c (ribonuclease H2, subunit C)
- fam20a (FAM20A golgi associated secretory pathway pseudokinase)
- clcn5a (Cl-/H+ antiporter 5a)
- alpi.2 (alkaline phosphatase, intestinal, tandem duplicate 2)
- pdgfbb (platelet derived growth factor subunit Bb)
- gpx1b (glutathione peroxidase 1b)
- fgf2 (fibroblast growth factor 2)
- kl (klotho)
- rrp12 (ribosomal RNA processing 12 homolog)
- trpm6 (transient receptor potential cation channel, subfamily M, member 6)
- cyp27b1 (cytochrome P450 family 27 subfamily B member 1)
- pth1r (parathyroid hormone 1 receptor)
- rnaseh2b (ribonuclease H2, subunit B)
- bmp4 (bone morphogenetic protein 4)
- slc34a1a (solute carrier family 34 member 1a)
- bglap (bone gamma-carboxyglutamate protein)
- tagln (transgelin)
- gna11a (G protein subunit alpha 11a)
- cyp3a65 (cytochrome P450, family 3, subfamily A, polypeptide 65)
- samd9l (sterile alpha motif domain containing 9 like)
- fam111a.2 (FAM111 trypsin like peptidase A, tandem duplicate 2)
- samhd1a (SAM domain and HD domain 1a)
- erbb2 (erb-b2 receptor tyrosine kinase 2)
- pla2g7 (phospholipase A2, group VII (platelet-activating factor acetylhydrolase, plasma))
- gna11b (G protein subunit alpha 11b)
- sod2 (superoxide dismutase 2, mitochondrial)
- galnt3 (UDP-N-acetyl-alpha-D-galactosamine:polypeptide N-acetylgalactosaminyltransferase 3 (GalNAc-T3))
- bglapl (bone gamma-carboxyglutamate (gla) protein, like)
- alp3 (alkaline phosphatase 3)
- notch1a (notch receptor 1a)
- cd40 (CD40 molecule, TNF receptor superfamily member 5)
- cyp2r1 (cytochrome P450 family 2 subfamily R member 1)
- slc20a2 (solute carrier family 20 member 2)
- alpi.1 (alkaline phosphatase, intestinal, tandem duplicate 1)
- slc34a2a (solute carrier family 34 member 2a)
- jam2a (junctional adhesion molecule 2a)
- pthlhb (parathyroid hormone-like hormone b)
- enpp1 (ectonucleotide pyrophosphatase/phosphodiesterase 1)
- fgf23 (fibroblast growth factor 23)
- abcc6b.1 (ATP binding cassette subfamily C member 6b, tandem duplicate 1)
- pik3r1 (phosphoinositide-3-kinase, regulatory subunit 1 (alpha))
- cyp3c1 (cytochrome P450, family 3, subfamily c, polypeptide 1)
- rnaseh2a (ribonuclease H2, subunit A)
- pth1a (parathyroid hormone 1a)
- abcc6b.2 (ATP binding cassette subfamily C member 6b, tandem duplicate 2)
- lsm11 (LSM11, U7 small nuclear RNA associated)
- sparc (secreted protein, acidic, cysteine-rich (osteonectin))
- plex9.2 (PML-like exon 9.2)
- pthlha (parathyroid hormone-like hormone a)
- trmt5 (tRNA methyltransferase 5)
- ctnnb1 (catenin beta 1)
- xpr1a (xenotropic and polytropic retrovirus receptor 1a)
- notch1b (notch receptor 1b)
- fam20cb (FAM20C golgi associated secretory pathway kinase b)
- cxcl8a (C-X-C motif chemokine ligand 8a)
- cmpk2 (cytidine/uridine monophosphate kinase 2)
- fbn1 (fibrillin 1)
- runx2a (RUNX family transcription factor 2a)
- naa60 (N-alpha-acetyltransferase 60, NatF catalytic subunit)
- ap2s1 (adaptor related protein complex 2 subunit sigma 1)
- ifih1 (interferon induced with helicase C domain 1)
- nt5e (5'-nucleotidase, ecto (CD73))
